# cellular response to toxic substance

Organism: Gallus gallus
Source: Gene Ontology annotations
Aspect: biological process
Evidence codes: IDA direct assay; IEA electronic annotation

Any process that results in a change in state or activity of a cell (in terms of movement, secretion, enzyme production, gene expression, etc.) as a result of a toxic stimulus.

Genes annotated directly (4):
- TAS2R40 (taste 2 receptor member 40): involved in, IDA PMID:25180257
- PARK2 (parkin RBR E3 ubiquitin protein ligase): involved in, IEA
- OPRD1 (opioid receptor delta 1): involved in, IEA
- TRPA1 (transient receptor potential cation channel subfamily A member 1): involved in, IEA

Further genes annotated to more specific terms (82):
- MTARC1 (mitochondrial amidoxime reducing component 1)
- SOD2 (superoxide dismutase 2, mitochondrial)
- TXNRD3 (thioredoxin reductase 3)
- FABP1 (fatty acid binding protein 1)
- PRDX1 (peroxiredoxin 1)
- PGP (phosphoglycolate phosphatase)
- PTGS2 (prostaglandin-endoperoxide synthase 2)
- LPO (lactoperoxidase)
- AIFM2 (apoptosis inducing factor, mitochondria associated 2)
- RAB40B (RAB40B, member RAS oncogene family)
- GPX8 (glutathione peroxidase 8 (putative))
- SESN2 (sestrin 2)
- CERS1 (ceramide synthase 1)
- PNKD (paroxysmal nonkinesigenic dyskinesia)
- GSR (glutathione-disulfide reductase)
- CYP1A2 (cytochrome P450, family 1, subfamily A, polypeptide 2)
- EPX (eosinophil peroxidase)
- ADAL (adenosine deaminase like)
- SELENOT (selenoprotein T)
- GPX1 (glutathione peroxidase 1)
- GPX7 (glutathione peroxidase 7)
- HEPH (hephaestin)
- HAGH (hydroxyacylglutathione hydrolase)
- ATP7B (ATPase copper transporting beta)
- GSTO2 (glutathione S-transferase omega 2)
- SOD3 (superoxide dismutase 3, extracellular)
- SLC11A1 (solute carrier family 11 member 1)
- SOD1 (superoxide dismutase 1, soluble)
- TP53INP1 (tumor protein p53 inducible nuclear protein 1)
- PDDC1 (Parkinson disease 7 domain containing 1)
- SESN1 (sestrin 1)
- HAGHL (hydroxyacylglutathione hydrolase like)
- GBE (globin E)
- PRDX3 (peroxiredoxin 3)
- CP (ceruloplasmin)
- MB (myoglobin)
- ALDH1A1 (aldehyde dehydrogenase 1 family member A1)
- TXNRD1 (thioredoxin reductase 1)
- PRXL2A (peroxiredoxin like 2A)
- LTC4S (leukotriene C4 synthase)
- ALDH2 (aldehyde dehydrogenase 2 family member)
- SLC29A4 (solute carrier family 29 member 4)
- RAB7L1 (RAB7, member RAS oncogene family-like 1)
- PTGS1 (prostaglandin-endoperoxide synthase 1 (prostaglandin G/H synthase and cyclooxygenase))
- CAT (catalase)
- SRXN1 (sulfiredoxin 1)
- PRDX6 (peroxiredoxin 6)
- NXN (nucleoredoxin)
- GSTK1 (glutathione S-transferase kappa 1)
- GPX3 (glutathione peroxidase 3)
- MGST3 (microsomal glutathione S-transferase 3)
- NQO1 (NAD(P)H quinone dehydrogenase 1)
- AQP8 (aquaporin 8)
- A0A8V0XPS2
- ABCB6 (ATP binding cassette subfamily B member 6)
- CYGB (cytoglobin)
- LOC107050492 (glutathione S-transferase 2-like)
- UBIAD1 (UbiA prenyltransferase domain containing 1)
- ADK (adenosine kinase)
- DUOX1 (dual oxidase 1)
- PRDX4 (peroxiredoxin 4)
- TST (thiosulfate sulfurtransferase)
- APOA4 (apolipoprotein A4)
- MGST1 (microsomal glutathione S-transferase 1)
- SUCLG1 (succinate-CoA ligase alpha subunit)
- TXNRD2 (thioredoxin reductase 2)
- NOS3 (nitric oxide synthase 3)
- PARK7 (Parkinsonism associated deglycase)
- PCMTD2 (protein-L-isoaspartate (D-aspartate) O-methyltransferase domain containing 2)
- GPX4 (glutathione peroxidase 4)
- GSTA3 (glutathione S-transferase alpha 3)
- SLC39A8 (solute carrier family 39 member 8)
- ESD (esterase D)
- CCS (copper chaperone for superoxide dismutase)
- AKR1A1 (aldo-keto reductase family 1 member A1)
- CLIC2 (chloride intracellular channel 2)
- PXDN (peroxidasin)
- MGST2 (microsomal glutathione S-transferase 2)
- GPX2 (glutathione peroxidase 2)
- LANCL1 (LanC like 1)
- RDH11 (retinol dehydrogenase 11 (all-trans/9-cis/11-cis))
- TPO (thyroid peroxidase)

Identifier: GO:0097237
Parent terms: is a response to toxic substance; is a cellular response to chemical stimulus
Child terms with annotated genes: cellular response to mycotoxin (2); cellular detoxification (81)
